# actin filament debranching activity

Organism: Candida dubliniensis CD36
Source: Gene Ontology annotations
Aspect: molecular function
Evidence codes: IEA electronic annotation

Binding to an actin filament and promoting the dissociation of an actin filament branch.

Genes annotated directly (1):
- COF1 (cofilin): enables, IEA

Identifier: GO:0140775
Synonyms: actin debranching activity
Parent terms: is a protein-containing complex destabilizing activity
